# POLR1B

Organism: Homo sapiens
Source: miEAA, miRTarBase mature

microRNAs (79):
hsa-let-7b-5p, hsa-miR-106a-5p, hsa-miR-106b-5p, hsa-miR-1228-3p, hsa-miR-1264, hsa-miR-1277-5p, hsa-miR-128-3p, hsa-miR-130a-3p, hsa-miR-130b-3p, hsa-miR-155-5p, hsa-miR-17-5p, hsa-miR-186-5p, hsa-miR-1972, hsa-miR-203a-3p, hsa-miR-20a-5p, hsa-miR-20b-5p, hsa-miR-216a-3p, hsa-miR-24-3p, hsa-miR-301a-3p, hsa-miR-301b-3p, hsa-miR-3064-3p, hsa-miR-342-3p, hsa-miR-365a-3p, hsa-miR-365b-3p, hsa-miR-3666,
hsa-miR-3681-3p, hsa-miR-374a-5p, hsa-miR-374b-5p, hsa-miR-3926, hsa-miR-410-3p, hsa-miR-4269, hsa-miR-4284, hsa-miR-4295, hsa-miR-454-3p, hsa-miR-4635, hsa-miR-4645-5p, hsa-miR-4673, hsa-miR-4755-3p, hsa-miR-4766-5p, hsa-miR-500a-5p, hsa-miR-5011-5p, hsa-miR-5197-5p, hsa-miR-519a-3p, hsa-miR-519b-3p, hsa-miR-519c-3p, hsa-miR-519d-3p, hsa-miR-526b-3p, hsa-miR-548a-5p, hsa-miR-548ab, hsa-miR-548ad-5p,
hsa-miR-548ae-5p, hsa-miR-548ak, hsa-miR-548am-5p, hsa-miR-548ap-5p, hsa-miR-548aq-5p, hsa-miR-548ar-5p, hsa-miR-548as-5p, hsa-miR-548at-5p, hsa-miR-548au-5p, hsa-miR-548ay-5p, hsa-miR-548b-5p, hsa-miR-548bb-5p, hsa-miR-548c-5p, hsa-miR-548d-5p, hsa-miR-548h-5p, hsa-miR-548i, hsa-miR-548j-5p, hsa-miR-548o-5p, hsa-miR-548s, hsa-miR-548w, hsa-miR-548y, hsa-miR-5582-5p, hsa-miR-559, hsa-miR-5693, hsa-miR-6165,
hsa-miR-6715b-5p, hsa-miR-6895-5p, hsa-miR-873-5p, hsa-miR-93-5p
